thiol S-methyltransferase activity
Sus scrofa, Gene Ontology annotations

Catalysis of the reaction: S-adenosyl-L-methionine + a thiol = S-adenosyl-L-homocysteine + a thioether.

Identifier: GO:0018708
Parent terms: is a S-methyltransferase activity; is a S-adenosylmethionine-dependent methyltransferase activity
Aspect: molecular function
Evidence codes: IBA biological aspect of ancestor; IEA electronic annotation

Genes annotated directly (1):
- TMT1B (thiol methyltransferase 1B): enables, IBA; IEA
